Disease: scleral disease
Species: Rattus norvegicus
Database: Alliance of Genome Resources disease annotations
Description: An eye disease that affects the sclera, which is the white fibrous outer layer of the eyeball.
Identifier: DOID:11343
Synonyms: sclera disease; sclera diseases; scleral diseases
Parent terms: is a eye disease
Child terms with annotated genes: brittle cornea syndrome 2 (1); scleritis (1)
Evidence codes: IEA electronic annotation

Associated genes (1):
- Exosc1 (exosome component 1): implicated via orthology, IEA based on CSL4 (Sce)

Further genes annotated to more specific terms (2):
- Prdm5 (PR/SET domain 5)
- Tnf (tumor necrosis factor)
